microRNA: hsa-miR-3605-5p
Species: Homo sapiens
Database: ENCORI (starBase), predicted sites supported by Argonaute CLIP-seq

Targets (556):
HGSNAT UBIAD1 HUS1 HS2ST1 KLF7 KCTD5 RHOF TOMM20 UBL5 KIAA2013 PHF14 PARP12 POU2F1 ARL6IP6 CALU HIRA ATP11A SENP8 CALCOCO1 ULK3 DIP2B SLC15A4 MDN1 SDE2 SOS2
ZWILCH TMEM41B SLC6A1 PRKAR1A PCYOX1 ZKSCAN1 TEAD1 TEX2 C22orf39 SP3 CCND3 WASF1 UBR7 PAK2 SF3B1 SEMA3F FRAT2 NMT1 SLC25A44 GGA2 DDT PLCXD1 CCNT1 ZNF257 GPR132
SUZ12 SLC7A6 BMPR2 TMEM259 SNX1 DENND5B NUP98 ADAR USP9X ITPRIPL2 RETREG2 EPB41 TNPO2 MYCT1 RPL14 TOR1AIP2 NSD1 SLC1A3 SLC17A5 C11orf58 ZSWIM8 KIAA1671 DNAJB9 EIF3F FGD6
SYNCRIP GLYR1 RAD23B KIAA0753 PCSK7 TOB2 PLAU GLCE CDK10 CKB DYRK1B PPM1A AFF3 GAB1 MEX3C TUBGCP3 ARK2N PDPR ARRB1 NUP205 SMAP2 PTPRK SPCS3 PGAP2 PLEKHB1
DST FDXR SLC5A6 TLNRD1 COL18A1 RNF157 TRPV4 ZNF875 SV2A TTC14 SOX5 SLC29A2 TSPAN14 WNK1 NUAK2 EIF2AK1 FAS HMOX1 CCDC50 ZSCAN2 CHD7 HIBADH HNRNPC ARRDC4 ACADVL
ATN1 ZDHHC18 ANKFY1 CORO1C SNX27 GOLPH3 VXN GNAI2 CDH5 MECP2 FOXO3 FMN2 GLUD1 CD2AP SETD1A GRAMD1B SEC14L1 RANBP10 TNS1 AC253536.7 AGAP1 ERBB3 PXK FNBP1 LAMC1
TTC39C MPDU1 DCUN1D1 NMNAT2 GPR157 ENTPD4 SLC7A5 PDE2A UBE4A RMND5A HELLS RHEBL1 MTR DISC1 ZBTB4 TAOK2 ARF3 SBNO1 ZNF451 SPN EPHA2 ERF TUBA1A BRWD3 ATM
CHTOP CDC42 KLHL31 LNPEP CDC42SE1 TMEM43 KIAA0930 SUCLG2 NFAT5 ATP9A TOX3 MED24 PAK6 LY6K STYX RPRD2 TPRA1 KDR PRLR PEAK1 NTSR1 KCNA2 SERPINE1 VPS41 ABCC5
ENO2 WDR6 FMNL3 SACS MPZ FUT8 LASP1 HMGN1 SLC35E2B WBP1 CHURC1 THBS1 NOTCH2 KDM5B PRC1 NOLC1 ATP2B1 DDX3X OPCML HMGXB4 KRR1 RAD23A LARP4B GATD1 RASSF3
AC009879.3 MLEC ZNF592 OPRD1 KDELR2 STAG1 RAB11FIP4 AC021087.5 BCAM PPP2R3A KLHL3 GINS4 PSMA5 SRCAP AGPAT4 PDE4D MORF4L2 TOR1B EPG5 DMXL1 TRPC4AP TMOD3 PDCD6 SELENOF CBX5
MGA MTMR3 UCKL1 EHF NRP2 SUPT16H PPP2R5D UACA MAP3K3 AP001267.5 EMSY AGTRAP SLC71A2 OSBPL11 IKBKB GPATCH2 GNPNAT1 ESM1 HRH1 PHF8 HYCC2 ZNF322 PINK1 CHMP1A CUL4B
MACROH2A1 STK24 DENND6A KMT2C MED1 AKIRIN2 WDR7 THRA ZNF91 ZNF746 NDUFS2 EMP3 RAI1 DAAM1 S100PBP SORT1 TUBG1 TEF NUDT5 RASSF8 VPS26A CTSB FBXO45 ADARB1 VLDLR
DNA2 RAB30 FCHO2 RNF111 RPL13 MXD1 GUCD1 CD93 SLC38A10 BTBD7 MRAS ERN1 MUL1 ARID5B RNF217 RELA TJP1 ABHD10 NDRG1 TMOD2 DUSP18 HNRNPH1 CDC25B PRKAA1 FYCO1
ATP2C1 ARHGAP26 EMC10 AHNAK ZNF805 ALG9 ZNF460 MICOS10 SNAP23 CEMIP2 SYT1 DDX27 BAZ2A PHACTR2 YAP1 METTL9 SDC3 APOLD1 MIDEAS VMP1 AC106886.5 ISG20L2 NIBAN2 CBLL1 PIP4K2B
HMGA1 RFC3 ATP8B2 DNAJC13 RECK UBE2A SYT5 BFAR PELP1 ATP13A1 ORMDL1 SP1 PLEKHA6 KCNK5 C3orf52 ATXN2L FBXO41 ERBB4 FGF5 ZSCAN25 PAFAH1B1 KIF1B HMGA2 CLDN11 TRAM2
MSI2 PRKAR2A PCMTD2 ZNF107 ABCB6 PEA15 FLOT2 CDKN1B CLCN3 NUAK1 GXYLT1 MDM4 ZFHX3 UBR4 UBP1 VAT1 TSPAN31 POLE3 PRTG PCDH9 ZNF90 NOVA2 RAB23 AREL1 CCDC9B
ITGA6 PSME3 PHF3 RNF187 CAPZA2 BCORL1 ZNF737 HMGN3 DDX49 RHOA MIEF1 MTSS2 ABCA1 TSR1 ATP6V1C1 ITGB8 SSR1 ZNF138 VEPH1 HAPSTR1 DERPC NEU3 NSD2 CTSK NPNT
MPZL1 CHTF8 DDX39A TMEM39B HIPK2 CEP350 SEH1L NPTX1 STX12 MED14 AP000781.2 STK4 RAPGEF5 ZNF609 GDI1 VAMP2 NFATC2IP UBN2 GRAMD4 UEVLD LPL AC068831.6 CRTC2 CD36 SLC7A11
NADSYN1 BRCC3 ATP5MC2 FRMD4A FBXL20 LIFR MAX MANEA GINS2 KMT2A RBBP7 ACTN4 TSEN2 DDX20 ALMS1 RPRD1B TNRC6B OAS2 ATP6AP1 IRAK2 STXBP1 HNRNPU NME6 INO80B-WBP1 AC068946.2
SLC30A9 VPS36 KCNH6 AL603832.3 FGF14 FADS1 CDK11A PHF12 ERGIC1 SLC43A3 R3HDM1 MAGED2 HSPG2 ZNF92 KRT80 IRS1 AC026316.4 MINK1 MGST1 SLC9A1 NAV2 MSTO1 REPIN1 SAMD4A NRP1
CLASP2 RUNX1T1 ZNF141 REV3L PBXIP1 PITPNA INSR RGP1 E2F8 CACNG3 THRAP3 NKTR OLFM3 SPATS2L NHSL3 SERPINH1 NDST1 NECAP1 SNX12 MRPL30 IL6ST PEG10 DYRK2 CARD8 ADORA1
PSMD11 DGAT1 KLHDC10 ABLIM1 PI4KB MAGT1 TAOK1 UBTF SLC6A6 TUBA1B NDFIP1 BACE2 NCOA1 CUX1 CAMK4 ABLIM3 TNPO1 MEX3B PIEZO1 MFHAS1 RHOC PARP14 LRRC41 DYNLT1 NUDT21
CNOT6L SS18 PSMD12 RNF24 KCTD13 COPZ1
